Kidney_CT1_Medullary Fibroblast
Homo sapiens, Harmonizome dataset HuBMAP ASCT+B Annotations

Link: http://purl.obolibrary.org/obo/CL_4030022
Set type: cell type
Association: gene-cell type associations from curated genetic association studies
Measurement: association by various assays and literature curation

Genes (7):
- CLMP (CXADR like cell adhesion molecule)
- COL4A1 (collagen type IV alpha 1 chain)
- DCN (decorin)
- KCNK2 (potassium two pore domain channel subfamily K member 2)
- NCAM1 (neural cell adhesion molecule 1)
- SYT1 (synaptotagmin 1)
- TNC (tenascin C)
